# CLK4

Organism: Homo sapiens
Source: Harmonizome dataset PhosphoSitePlus Substrates of Kinases
Set type: kinase
Association: substrate-kinase associations from low-throughput or high-throughput phosphoproteomics data
Measurement: association by data aggregation

CDC-like kinase 4. The protein encoded by this gene belongs to the CDC2-like protein kinase (CLK) family. This protein kinase can interact with and phosphorylate the serine- and arginine-rich (SR) proteins, which are known to play an important role in the formation of spliceosomes, and thus may be involved in the regulation of alternative splicing. Studies in the Israeli sand rat Psammomys obesus suggested that the ubiquitin-like 5 (UBL5/BEACON), a highly conserved ubiquitin-like protein, may interact with and regulate the activity of this kinase. Multiple alternatively spliced transcript variants have been observed, but the full-length natures of which have not yet been determined. [provided by RefSeq, Jul 2008] (NCBI Entrez Gene Database, 57396)

Genes (1):
ABL1

Link: http://www.ncbi.nlm.nih.gov/gene/57396
